vacuole fusion, non-autophagic
Danio rerio, Gene Ontology annotations

The fusion of two vacuole membranes to form a single vacuole.

Identifier: GO:0042144
Synonyms: homotypic vacuole fusion; homotypic vacuole fusion (non-autophagic); homotypic vacuole fusion, non-autophagic; vacuole fusion (non-autophagic)
Parent terms: is a vacuole fusion
Aspect: biological process
Evidence codes: IBA biological aspect of ancestor

Genes annotated directly (1):
- ykt6 (YKT6 v-SNARE homolog (S. cerevisiae)): involved in, IBA
